GO term: neuroblast division in subventricular zone
Species: Sus scrofa
Database: Gene Ontology annotations
Description: The division of neuroblasts in the subventricular zone of the forebrain. The interneuron precursors that these cells give rise to include adult olfactory bulb interneurons and migrate tangentially.
Identifier: GO:0021849
Parent terms: is a neuroblast division; part of cell proliferation in forebrain
Aspect: biological process
Evidence codes: IBA biological aspect of ancestor; IEA electronic annotation

Genes annotated directly (3):
- NUMB (NUMB endocytic adaptor protein): involved in, IEA
- NUMBL (NUMB like endocytic adaptor protein): involved in, IEA
- AKNA (AT-hook transcription factor): involved in, IBA; IEA
